Organism: Xenopus laevis
Source: Alliance of Genome Resources disease annotations
Evidence codes: IEA electronic annotation

Associated genes (2):
- adgrg6.S (adhesion G protein-coupled receptor G6 S homeolog): implicated via orthology, IEA based on ADGRG6 (Hsa)
- adgrg6.L (adhesion G protein-coupled receptor G6 L homeolog): implicated via orthology, IEA based on ADGRG6 (Hsa)

Disease: lethal congenital contracture syndrome 9
A lethal congenital contracture syndrome characterized by multiple flexion and extension contractures resulting from reduced or absent fetal movement that has material basis in homozygous mutation in the GPR126 gene on chromosome 6q24.
Identifier: DOID:0061265
Synonyms: ADGRG6-related condition; LCCS9
Parent terms: is a lethal congenital contracture syndrome
